Organism: Homo sapiens
Source: Harmonizome dataset CTD Gene-Chemical Interactions
Set type: chemical
Association: gene-chemical associations by manual literature curation
Measurement: association by literature curation

Genes (15):
CYCS, GSR, INSR, IRS1, MAP2K1, MAP2K3, NFKB1, NFKB2, PPARA, REL, RELA, RELB, SLC2A4, SOD2, TNF

Gene list: cis-9, trans-11-conjugated linoleic acid
Link: http://ctdbase.org/detail.go?type=chem&acc=C503589
